# regulation of viral life cycle

Organism: Homo sapiens
Source: Gene Ontology annotations
Aspect: biological process
Evidence codes: IMP mutant phenotype

Any process that modulates the frequency, rate or extent of viral life cycle.

Genes annotated directly (1):
- LAMP3 (lysosome associated membrane protein 3): involved in, IMP (occurs in epithelial cell of lung) PMID:21810281

Further genes annotated to more specific terms (106):
SRPK1, RSAD2, HMGA2, AXL, TNIP1, ZC3HAV1, CD209, STAU1, SMPD1, PPIA, LGALS1, DDX5, TRIM6, P4HB, ISG20, CCL5, OAS2, APOBEC3F, ZNFX1, TOP2A, APOBEC3H, IFNB1, TSG101, TYRO3, CSNK2B,
PPIH, BSG, KPNA2, PKN2, TRIM62, EIF2AK2, CD28, KPNA6, DDB1, FURIN, BCL2, IFIH1, TMPRSS4, BTBD17, IFNL3, CH25H, HS3ST5, LARP1, IFITM1, TMEM39A, CNOT7, TNF, HACD3, TOP2B, MAVS,
NR5A2, APOBEC3G, IFITM2, OAS1, TARBP2, INPP5K, PABPC1, BANF1, VAPB, VPS37B, SRPK2, RNASEL, PLSCR1, NECTIN2, ACP2, NOTCH1, APOBEC3B, ADARB1, FAM111A, MX1, APOBEC3D, ISG15, TMPRSS2, OASL, C9JQL5,
CXCL8, PPIE, DDX3X, N4BP1, RAD23A, BST2, APOBEC3C, LGALS9, PDE12, IFIT5, FKBP6, IFITM3, OAS3, SHFL, IFI16, IL32, IFIT1, VPS4A, CLEC4G, PPID, FMR1, ADAR, TRIM15, APOBEC3A, SLPI,
ILF3, ARK2N, GBP7, PROX1, AICDA, HMGB1

Identifier: GO:1903900
Parent terms: is a regulation of viral process
Regulates: regulates viral life cycle
Child terms with annotated genes: regulation of viral genome replication (78); regulation of viral entry into host cell (14); regulation of intracellular transport of viral material (3); negative regulation of viral life cycle (6); positive regulation of viral life cycle (19)
